Organism: Homo sapiens
Source: Enrichr library Virus-Host PPI P-HIPSTer 2020
Set type: human proteins that interact, or are predicted to interact, with a virus or viral protein
Resource: http://phipster.org/

Genes (13):
BRCA1, SRPK2, STAT3, DIAPH1, CD8A, SRC, FASLG, STAT1, ITGA4, SUMO2, BAG3, GRB2, EVL

Gene list: Human rhinovirus B79 3C
